Pathway: TGF-beta signaling TAK1
Species: Homo sapiens
Database: INOH, ConsensusPathDB

Genes (20):
ATF2, JUN, MAP2K3, MAP2K4, MAP2K6, MAP3K7, MAPK10, MAPK11, MAPK12, MAPK13, MAPK14, MAPK8, MAPK9, TAB1, TGFB1, TGFB2, TGFB3, TGFBR1, TGFBR2, XIAP
